# brain-derived neurotrophic factor receptor activity

Organism: Canis lupus familiaris
Source: Gene Ontology annotations
Aspect: molecular function
Evidence codes: IEA electronic annotation

Combining with a brain-derived neurotrophic factor and transmitting the signal across the plasma membrane to initiate a change in cell activity.

Genes annotated directly (1):
- NTRK2 (neurotrophic receptor tyrosine kinase 2): enables, IEA

Identifier: GO:0060175
Synonyms: BDNF-activated receptor activity; brain-derived neurotrophic factor-activated receptor activity
Parent terms: is a transmembrane receptor protein tyrosine kinase activity; is a neurotrophin receptor activity
